Organism: Candida albicans SC5314
Source: Gene Ontology annotations
Aspect: biological process
Evidence codes: IEA electronic annotation

Genes annotated directly (1):
- CAALFM_C200870WA (uncharacterized protein): acts upstream of or within, IEA

GO term: cholesterol homeostasis
Any process involved in the maintenance of an internal steady state of cholesterol within an organism or cell.
Identifier: GO:0042632
Parent terms: is a sterol homeostasis
